N,N-Dimethyl-4-nitrosoaniline
Homo sapiens, DSigDB

Evidence: PubChem bioassay activity

Targets (12):
- AR (androgen receptor): Ratio Potency (uM) 3.3694 uM; Potency 15.3553 uM; Potency 15.4022 uM; Potency 24.5412 uM
- ALDH1A1 (aldehyde dehydrogenase 1 family member A1): Potency 0.3981 uM
- NFE2L2 (NFE2 like bZIP transcription factor 2): Potency 13.3332 uM; Potency 26.6032 uM; Potency 27.3893 uM
- PPARG (peroxisome proliferator activated receptor gamma)
- HSPB1 (heat shock protein family B (small) member 1): Ratio Potency (uM) 6.55133 uM; Ratio Potency (uM) 24.5412 uM
- NR3C1 (nuclear receptor subfamily 3 group C member 1): Potency 38.8952 uM
- TDP1 (tyrosyl-DNA phosphodiesterase 1): Potency 0.5623 uM; Potency 5.0119 uM
- PPARD (peroxisome proliferator activated receptor delta): Potency 21.8724 uM
- CYP19A1 (cytochrome P450 family 19 subfamily A member 1): Potency 9.7181 uM; Potency 21.6899 uM
- AHR (aryl hydrocarbon receptor): Potency 21.6899 uM; Potency 21.7561 uM; AhR Potency (uM) 27.3893 uM; AhR Potency (uM) 33.082 uM
- ESR1 (estrogen receptor 1): Potency 12.1972 uM; Potency 22.3872 uM
- SMAD3 (SMAD family member 3): Potency 5.0119 uM
